Set: Sperm individualization complex
Species: Homo sapiens
Database: Enrichr library Jensen COMPARTMENTS
Set type: proteins located in a subcellular compartment
Resource: http://compartments.jensenlab.org/

Genes (11):
- ARF3 (ARF GTPase 3)
- ATP11A (ATPase phospholipid transporting 11A)
- DCTN2 (dynactin subunit 2)
- DNAI1 (dynein axonemal intermediate chain 1)
- HSPA8 (heat shock protein family A (Hsp70) member 8)
- PRKN (parkin RBR E3 ubiquitin protein ligase)
- RAB11A (RAB11A, member RAS oncogene family)
- RAP2B (RAP2B, member of RAS oncogene family)
- TBCE (tubulin folding cofactor E)
- TBCEL (tubulin folding cofactor E like)
- TSG101 (tumor susceptibility 101)
